Picea abies: curated Gene Ontology annotations
Source: UniProt-GOA
Evidence codes: IDA direct assay; IEP expression pattern; ISS sequence or structural similarity

GTPase activity (molecular function, GO:0003924)
- TUBA (Tubulin alpha chain): enables, ISS

cinnamyl-alcohol dehydrogenase activity (molecular function, GO:0045551)
- CAD7 (Probable cinnamyl alcohol dehydrogenase 7/8): enables, ISS
- CAD2 (Probable cinnamyl alcohol dehydrogenase 2): enables, ISS

coniferyl-alcohol dehydrogenase activity (molecular function, GO:0050268)
- CAD7: enables, ISS
- CAD2: enables, ISS

lyase activity (molecular function, GO:0016829)
- JF67 (Carene synthase, chloroplastic): enables, IDA PMID:12602896

terpene synthase activity (molecular function, GO:0010333)
- JF67: enables, IDA PMID:12602896

cellular response to jasmonic acid stimulus (biological process, GO:0071395)
- JF67: involved in, IEP PMID:12602896

defense response to fungus (biological process, GO:0050832)
- EMB24 (Antifungal protein ginkbilobin-like protein): involved in, ISS

monoterpene biosynthetic process (biological process, GO:0043693)
- JF67: involved in, IDA PMID:12602896

sesquiterpenoid biosynthetic process (biological process, GO:0016106)
- TPS-Lon (Longifolene synthase): involved in, IDA PMID:21385377
